Organism: Saccharomyces cerevisiae S288C
Source: Alliance of Genome Resources disease annotations
Evidence codes: IEA electronic annotation

Associated genes (4):
- ABF2 (DNA-binding protein ABF2): marker via orthology, IEA based on Hmgb1 (Rno)
- ALT1 (alanine transaminase ALT1): marker via orthology, IEA based on Gpt (Rno)
- ALT2 (alanine transaminase ALT2): marker via orthology, IEA based on Gpt (Rno)
- POL30 (proliferating cell nuclear antigen): marker via orthology, IEA based on Pcna (Rno)

Further genes annotated to more specific terms (1):
BOR1

Disease: obstructive jaundice
A cholestasis characterized by yellowish pigmentation of the skin and sclera due to high bilirubin levels resulting from biliary tract obstruction.
Identifier: DOID:13603
Synonyms: cholestatic jaundice; cholestatic jaundice syndrome; mechanical jaundice; obstructive hyperbilirubinemia
Parent terms: is a cholestasis; is a Jaundice
Child terms with annotated genes: hereditary spherocytosis (1)
